S-adenosylmethionine-dependent methyltransferase activity
Homo sapiens, Harmonizome dataset GO Molecular Function Annotations 2025

Catalysis of the transfer of a methyl group from S-adenosyl-L-methionine to a substrate. (Gene Ontology, GO_0008757)

Link: http://amigo.geneontology.org/amigo/term/GO:0008757
Set type: molecular function
Association: gene-molecular function associations from curated gene annotations
Measurement: association by literature curation

Genes (56):
- AS3MT (arsenite methyltransferase)
- ASMT (acetylserotonin O-methyltransferase)
- CARNMT1 (carnosine N-methyltransferase 1)
- COMT (catechol-O-methyltransferase)
- COMTD1 (catechol-O-methyltransferase domain containing 1)
- COQ3 (coenzyme Q3, methyltransferase)
- CSKMT (citrate synthase lysine methyltransferase)
- DCPH1 (damage control phosphatase 1)
- DNMT1 (DNA methyltransferase 1)
- DNMT3A (DNA methyltransferase 3 alpha)
- DNMT3B (DNA methyltransferase 3 beta)
- DPH5 (diphthamide biosynthesis 5)
- FBL (fibrillarin rRNA 2'-O-methyltransferase)
- FBLL1 (fibrillarin like rRNA 2'-O-methyltransferase 1)
- FTSJ1 (FtsJ RNA 2'-O-methyltransferase 1)
- GAMT (guanidinoacetate N-methyltransferase)
- GNMT (glycine N-methyltransferase)
- HEMK1 (HemK methyltransferase 1, mitochondrial release factors N(5)-glutamine)
- HEMK2 (HemK methyltransferase 2, ETF1 glutamine and histone H4 lysine)
- HNMT (histamine N-methyltransferase)
- ICMT (isoprenylcysteine carboxyl methyltransferase)
- INMT (indolethylamine N-methyltransferase)
- KMT2A (lysine methyltransferase 2A)
- KMT5A (lysine methyltransferase 5A)
- LCMT1 (leucine carboxyl methyltransferase 1)
- LIN9 (lin-9 DREAM MuvB core complex component)
- MEPCE (methylphosphate capping enzyme)
- METTL18 (methyltransferase 18, RPL3 N3(tau)-histidine)
- METTL2B (methyltransferase 2B, tRNA N3-cytidine)
- METTL4 (methyltransferase 4, N6-adenosine)
- METTL8 (methyltransferase 8, tRNA N3-cytidine)
- METTL9 (methyltransferase 9, His-X-His N1(pi)-histidine)
- NNMT (nicotinamide N-methyltransferase)
- NSUN4 (NOP2/Sun RNA methyltransferase 4)
- NTMT1 (N-terminal Xaa-Pro-Lys N-methyltransferase 1)
- NTMT2 (N-terminal Xaa-Pro-Lys N-methyltransferase 2)
- PCMT1 (protein-L-isoaspartate (D-aspartate) O-methyltransferase)
- PCMTD1 (protein-L-isoaspartate (D-aspartate) O-methyltransferase domain containing 1)
- PCMTD2 (protein-L-isoaspartate (D-aspartate) O-methyltransferase domain containing 2)
- PEMT (phosphatidylethanolamine N-methyltransferase)
- PRMT7 (protein arginine methyltransferase 7)
- PRMT8 (protein arginine methyltransferase 8)
- RRP8 (ribosomal RNA processing 8)
- SETD3 (SET domain containing 3, actin N3(tau)-histidine methyltransferase)
- SETD9 (SET domain containing 9)
- SMYD2 (SET and MYND domain containing 2)
- SUV39H1 (SUV39H1 histone lysine methyltransferase)
- TARBP1 (tRNA guanosine 2 -O-methyltransferase TARBP1)
- THUMPD2 (THUMP domain 2 tRNA and snRNA guanosine methyltransferase)
- THUMPD3 (THUMP domain 3 tRNA guanosine methyltransferase)
- TMT1A (thiol methyltransferase 1A)
- TMT1B (thiol methyltransferase 1B)
- TOMT (transmembrane O-methyltransferase)
- TPMT (thiopurine S-methyltransferase)
- TRMT2A (tRNA methyltransferase 2A)
- TRMT2B (tRNA methyltransferase 2B)
